Organism: Homo sapiens
Source: Enrichr library Rare Diseases AutoRIF ARCHS4 Predictions
Set type: genes associated with a disease
Resource: https://amp.pharm.mssm.edu/geneshot/

Genes (200):
ADAM11, ASPNAT, TMOD2, PEX5L, KIF1A, RAB6B, PRKAR1B, ADCY1, NRXN2, UNC5A, SV2B, VAMP2, GRIN2A, SULT4A1, RBFOX3, ATP1B2, CASKIN1, LYNX1, APBA1, TUBB4A, CPLX1, RAPGEF4, CLIP3, KCNJ4, FAM131B,
ACSL6, RUNDC3A, CAMK2B, IQSEC3, AGAP2, ARNT2, KIAA0513, PCDHGC5, MAP1A, NCDN, SCAMP5, C14orf132, KCNC1, THRA, SYN1, TSPAN7, PHF24, SLC12A5, CADM3, FAIM2, PREPL, CALY, SCN2B, IDS, PIANP,
NMNAT2, MAP2, CAMK2N1, PITPNM3, KCNT1, GABRA1, KNDC1, AK5, EPB41L1, B3GAT1, GRIN1, ATP9A, MCF2L, CADM2, DPP6, NFASC, BSN, JPH3, ANK2, CABP1, RIMS3, LMTK3, SNCB, ADAM22, SNPH,
PSD, NDRG4, CDK5R2, RP5-1187M17.10, SEPTIN5, KCNQ2, SCN3B, DLG4, PTPN5, PNMA8B, SEZ6L2, BRSK2, SLC1A2, MAST1, CPLX2, APLP1, NSG2, CAMK2A, SEPTIN4, SV2A, DOCK3, SRCIN1, DNAJC6, SEPTIN3, PACSIN1,
FAM163B, NPTXR, NDRG2, NCAM1, GABBR1, CLSTN3, DLGAP1, MAPK8IP1, NGEF, UNC13A, ENO2, CA11, PNMA2, NCS1, CNTNAP1, RAB3A, SYT1, SLC6A1, CALM1, SLC22A17, CALM3, GABRG2, BRSK1, TMEM130, STMN3,
APBB1, CEND1, SYP, MTURN, HPCAL4, MAPRE3, KIF3C, SLC8A2, TMEM151B, CELF3, SLC6A17, PDZD4, MAPT, SCD5, GNAO1, ADGRB2, CHN1, SNAP91, SLC6A7, KIF5A, PPP2R2C, ATCAY, FBXL16, ATP6V0A1, LGI3,
NAPB, SNAP25, SYN2, PALM, NDFIP1, TPPP, GABBR2, SYNPR, RPH3A, PRRT2, HCN2, YWHAH, OLFM1, JPH4, HPCA, KCNJ9, GDI1, SLC17A7, MGAT5B, RAB3C, DIRAS2, ZNF365, SYNGR1, CHD5, GABRD,
VSNL1, GALNT17, SPTBN4, SPTAN1, KCNA2, NPTX1, MAPK8IP2, DNM1, STX1B, FRRS1L, ATP2B2, PPFIA4, PHYHIP, RBFOX1, B4GAT1, RASGRF1, ATP2B3, CHRM1, KCNS1, STXBP1, NYAP1, DIRAS1, SCN2A, TMEM59L, SYT11

Set: Developmental dysphasia familial
